cardiac symptom
Homo sapiens, DisGeNET, all sources

UMLS: C0741933
Class: Sign or Symptom

Score below 0.1, mostly text-mined (9):
CAD, ACADS, DES, DMD, GYG1, SGCD, TTR, BEST1, SMUG1
